# L-glutamine transmembrane transporter activity

Organism: Homo sapiens
Source: Gene Ontology annotations
Aspect: molecular function
Evidence codes: IBA biological aspect of ancestor; IDA direct assay; IEA electronic annotation; IMP mutant phenotype; ISS sequence or structural similarity; TAS traceable author statement

Enables the transfer of L-glutamine from one side of a membrane to the other. L-glutamine is 2-amino-4-carbamoylbutanoic acid.

Genes annotated directly (8):
- SLC38A9 (solute carrier family 38 member 9): enables, IDA PMID:25561175; IDA PMID:31295473
- SLC38A7 (solute carrier family 38 member 7): enables, IBA
- SLC38A6 (solute carrier family 38 member 6): enables, ISS; IBA; IEA
- SLC38A5 (solute carrier family 38 member 5): enables, IMP PMID:11243884; ISS; IBA
- SLC38A3 (solute carrier family 38 member 3): enables, IDA PMID:10823827; IBA; IEA
- SLC1A5 (solute carrier family 1 member 5): enables, TAS (occurs in periportal region hepatocyte; causally upstream of L-glutamate biosynthetic process; part of L-glutamine import across plasma membrane) PMID:21757002; IDA PMID:29872227
- SLC38A1 (solute carrier family 38 member 1): enables, ISS; ISS (part of glutamatergic neuron; part of GABAergic neuron); IBA; IEA
- SLC38A2 (solute carrier family 38 member 2): enables, ISS; IBA; IEA

Identifier: GO:0015186
Parent terms: is a neutral L-amino acid transmembrane transporter activity; is a L-amino acid transmembrane transporter activity
Child terms with annotated genes: L-glutamine, sodium:proton antiporter activity (2); L-glutamine:sodium symporter activity (1)
